regulation of neuronal synaptic plasticity
Homo sapiens, Gene Ontology annotations

A process that modulates neuronal synaptic plasticity, the ability of neuronal synapses to change as circumstances require. They may alter function, such as increasing or decreasing their sensitivity, or they may increase or decrease in actual numbers.

Identifier: GO:0048168
Parent terms: is a regulation of synaptic plasticity
Child terms with annotated genes: regulation of long-term neuronal synaptic plasticity (19); regulation of short-term neuronal synaptic plasticity (13)
Aspect: biological process
Evidence codes: IBA biological aspect of ancestor; IDA direct assay; IEA electronic annotation; ISS sequence or structural similarity; NAS non-traceable author statement; TAS traceable author statement

Genes annotated directly (17):
- GRIN1 (glutamate ionotropic receptor NMDA type subunit 1): involved in, NAS PMID:15003177
- NSMF (NMDA receptor synaptonuclear signaling and neuronal migration factor): involved in, IEA; ISS
- NCDN (neurochondrin): involved in, IBA; IEA
- GRIN2A (glutamate ionotropic receptor NMDA type subunit 2A): involved in, NAS PMID:15003177
- DBN1 (drebrin 1): involved in, NAS PMID:12009525
- APOE (apolipoprotein E): involved in, TAS PMID:9622609
- ACP4 (acid phosphatase 4): involved in, IDA PMID:15219672; IBA
- MCTP1 (multiple C2 and transmembrane domain containing 1): involved in, ISS
- GRIN2B (glutamate ionotropic receptor NMDA type subunit 2B): involved in, NAS PMID:15003177
- GRIN2C (glutamate ionotropic receptor NMDA type subunit 2C): involved in, NAS PMID:15003177
- EPHB2 (EPH receptor B2): involved in, ISS (occurs in CA3 field of hippocampus; occurs in CA1 field of hippocampus)
- NOG (noggin): involved in, IEA
- JPH3 (junctophilin 3): involved in, IEA
- ZDHHC2 (zDHHC palmitoyltransferase 2): involved in, ISS; IEA
- CHRD (chordin): involved in, IEA
- CAMK2A (calcium/calmodulin dependent protein kinase II alpha): involved in, ISS; IBA
- GRIN2D (glutamate ionotropic receptor NMDA type subunit 2D): involved in, NAS PMID:15003177

Genes annotated directly: involved in, IBA (6):
- ARC (activity regulated cytoskeleton associated protein)
- CAMK2B (calcium/calmodulin dependent protein kinase II beta)
- CAMK2D (calcium/calmodulin dependent protein kinase II delta)
- CAMK2G (calcium/calmodulin dependent protein kinase II gamma)
- SYP (synaptophysin)
- VGF (VGF nerve growth factor inducible)

Complexes and other annotated entities (5):
- NMDA receptor complex, GluN1-GluN2D: involved in, NAS PMID:15003177
- NMDA receptor complex, GluN1-GluN2C: involved in, NAS PMID:15003177
- NMDA receptor complex, GluN1-GluN2A: involved in, NAS PMID:15003177
- NMDA receptor complex, GluN1-GluN2B: involved in, NAS PMID:15003177
- NMDA receptor complex, GluN1-GluN2A-GluN2B: involved in, NAS PMID:15003177

Further genes annotated to more specific terms (28):
FMR1, SHISA9, SHISA8, APP, NETO1, SLC4A10, FXR1, SLC8A2, RAB3GAP1, RAB8A, SYNPO, NPTN, RAB11A, KIT, DRD2, GRIK2, SYT4, RAB5A, FXR2, SHANK3, SHISA6, NEURL1, GRM5, SYNGR1, RAB3A,
CLN3, PPFIA3, DLG4
